decreased eccrine gland number
Mus musculus, Mouse Genome Informatics, Mammalian Phenotype annotations of single-gene genotypes

fewer than normal numbers of the coiled tubular glands situated on the digits and footpads of the paws of rodents, and both in the histologically thick skin of the palmar and plantar surfaces and in the thin skin that covers most of the rest of the body in humans; in mice these are the only sweat glands present

Identifier: MP:0013458
Synonyms: reduced eccrine gland number
Parent terms: is a abnormal eccrine gland number
Child terms with annotated genes: absent eccrine glands (2)

Genes whose perturbation gives this phenotype (2):
- Lmna (lamin A): Lmna<tm2Stw>/Lmna<tm2Stw> PMID:12748643
- Edar (ectodysplasin-A receptor): Edar<dl-J>/Edar<+> PMID:23415220

Further genes annotated to more specific terms (2):
- Traf6 (TNF receptor-associated factor 6)
- Eda (ectodysplasin-A)
